Organism: Homo sapiens
Source: Harmonizome dataset GO Biological Process Annotations
Set type: biological process
Association: gene-biological process associations from curated gene annotations
Measurement: association by literature curation

Genes (11):
CD27 FCER1G EXO1 TLR8 ZP3 HLA-DQB1 PRKCD BCL10 IRF7 CD74 BCL3

Set: immunoglobulin mediated immune response
An immune response mediated by immunoglobulins, whether cell-bound or in solution. (Gene Ontology, GO_0016064)
Link: http://amigo.geneontology.org/amigo/term/GO:0016064
